microRNA set: mir-1181
Species: Homo sapiens
Database: miEAA, miRBase Family precursor

microRNAs (1):
- hsa-mir-1181
